Organism: Homo sapiens
Source: DSigDB
Evidence: text mining of abstracts

Genes named with it (12):
- ABCA1 (ATP binding cassette subfamily A member 1): PMID 22972376, 24376853, 23890812, 22892544, 24452601, 20177052
- ATP8A2 (ATPase phospholipid transporting 8A2): PMID 19795500, 23201261, 21917911, 20375713, 24321770, 21369979
- BCL2 (BCL2 apoptosis regulator): PMID 23758148, 24219281, 20880848, 20434464, 20177052
- CHEK1 (checkpoint kinase 1): PMID 23062884, 20016283, 21035467, 20029092, 22892544
- CYP2C8 (cytochrome P450 family 2 subfamily C member 8): PMID 21786339, 21786339, 24023002, 24023002, 24023002
- H2AX (H2A.X variant histone): PMID 20869957, 22972376, 20360685, 24337872, 22892544
- LDHA (lactate dehydrogenase A): PMID 23454167, 23638290, 24219281, 23094913, 20188745
- MSH2 (mutS homolog 2): PMID 20133210, 23062884, 21725088, 21725088, 20188637, 20729302
- MSH6 (mutS homolog 6): PMID 21725088, 21035467, 20188637, 20188637, 20729302
- NSG1 (neuronal vesicle trafficking associated 1): PMID 21725088, 22012075, 23315976, 23094913, 20880848
- PCNA (proliferating cell nuclear antigen): PMID 21875326, 21725088, 22330348, 20210736, 20188637, 22012075
- TP53 (tumor protein p53): PMID 21704047, 24376853, 23315976, 23315976, 23094913, 24321770

Compound: 1-Methyl-3-nitro-1-nitrosoguanidine
